Organism: Homo sapiens
Source: Rat Genome Database Pathway Ontology annotations
Evidence codes: IDA direct assay; ISO sequence orthology; ISS sequence or structural similarity

Genes annotated directly (4):
- CKM (creatine kinase, M-type): IDA PMID:12069495
- GAMT (guanidinoacetate N-methyltransferase): ISS PMID:12069495
- SLC6A8 (solute carrier family 6 member 8): ISO PMID:12069495
- GATM (glycine amidinotransferase): ISO PMID:8021264

Pathway: creatine metabolic pathway
Those metabolic reactions involved in the synthesis, utilization and/or degradation of creatine. Officially methyl guanidino-acetic acid formed from arginine and glycine and the methyl group of methionine, creatine supplies energy to muscle cells.
Identifier: PW:0000404
Parent terms: is a energy metabolic pathway; is a metabolic pathway of other amino acids
